Organism: Homo sapiens
Source: Harmonizome dataset DepMap CRISPR Gene Dependency
Set type: cell line
Association: gene-cell line associations by sensitivity of cell line to gene knockdown
Measurement: relative cell proliferation

Genes (237):
EDDM3A, OR11H6, SNURF, TEP1, KLHL33, RNASE7, RNASE2, MUC15, CEP44, RNASE9, NDRG2, NKTR, RNASE3, RAD50, IMMP1L, ABCA1, PAMR1, OR11H4, RAG1, PIP4P1, TFG, OR4N5, EDDM3B, ZCCHC7, WASL,
OR4K13, RNASE12, UBE2D2, RNASE6, PREX2, SLC39A2, ANKRD23, EDF1, RNASE11, ANG, SLC1A2, TTC5, G3BP1, CNTNAP3, ZDHHC23, CAPRIN1, PARP2, APEX1, LUZP2, PCK2, TUBA3C, OR1Q1, OR4K14, NPAP1, ASCC1,
CKAP2L, CCDC74A, PGCKA1, TM9SF2, NIT2, ERBB3, HSPA13, RND3, UFSP2, MS4A6A, CCNB1IP1, DNAJC2, REC8, MRPL52, RNASE1, TRIM49B, TPPP2, NWD2, MMP14, IKBKG, ITGA1, GRAMD1C, SPICE1, MOGS, ADAMTSL4,
GOLT1B, PRKD1, ACOT12, CFAP276, ATP6V1B1, CCDC51, AMER3, ZNF2, SOCS3, WDR19, DCPS, OR2K2, BEND4, HTR1A, MGAT4A, STEEP1, OR9A4, CEP97, RBM18, KHNYN, LRRC4C, OSBPL9, PPP1R35, NARS2, MRPS18C,
IL27, POC1A, GTPBP10, EMC2, OR6S1, UBE2K, POC5, GATB, CBX3, GABRB3, ZNF705B, TIMM17A, UGP2, AKAP6, BOD1L1, NOSIP, PMVK, MATR3, SEPTIN14, NFATC4, CFAP221, TAF3, LEMD2, ARHGEF40, CAB39,
ALG5, SSR2, MRPS33, ZBTB12, CHD8, MRPL2, TMEM242, PIPOX, OR13D1, POLR3GL, CBLN3, METTL8, FAAP24, FAABTP, EXT2, CEP350, ACOX1, YIPF5, MTF1, TRMT6, GLMN, TOMM70, RASGRF2, OR5AC2, NSMCE4A,
CTSG, PGM3, PRKCSH, DOLK, FERMT3, PIAS3, ZW10, TCP11L1, RAB18, RAB2B, ECM2, ADHFE1, CYFIP1, ALG8, SHC1, PTDSS1, FLII, STIP1, PIK3R4, CEP295, ANKRD13B, FAM114A1, BET1, SREBF1, RALGAPA1,
RNF31, CCDC12, SNX15, OR4C12, OR8K5, CYB5B, TM2D1, SLC20A1, CKAP2, CCNC, FIS1, RIPK3, TEFM, TIPARP, CMTM5, OR4E2, CCDC137, PLEK, CD109, TUFM, DNAJC4, TRMT61A, APBB2, ZNF727, NXPE3,
VMA21, TUBD1, CEPT1, TMEM165, B3GAT3, RNF40, ITPRIPL1, CSTPP1, TET1, MRPL51, ALG10, OR2AE1, ARPC2, SPATA31A3, CTC1, GZMH, STARD7, NRL, RNASE10, TIMM8A, ILDR2, FAM161A, SNX32, CIART, ZNF236,
ATP5PF, N4BP2, CNTNAP3B, TENT4B, EPHA3, BCL2L2, CNIH2, PTP4A2, UFC1, MRPL42, CXXC1, CHRNA9

Gene list: CAL27
Link: https://depmap.org/portal/cell_line/ACH-000832
